# GO0009913 epidermal cell differentiation

Organism: Mus musculus
Source: miEAA, miRWalk GO mature

microRNAs (4):
mmu-miR-145a-5p, mmu-miR-9-5p, mmu-miR-1a-3p, mmu-miR-340-5p
